Nail-patella syndrome ORPHA:2614
Homo sapiens, Enrichr library Orphanet Augmented 2021

Set type: genes associated with a disease
Resource: http://www.orphadata.org/

Genes (101):
SRCIN1, MSI1, AARD, CTSV, RNF223, METTL2A, SLC29A4, GREB1L, RTN4RL1, SIX4, WNT7B, C6orf141, GSC, MSX2, DLX3, EPHA8, PAX2, DMBX1, BARX2, HS6ST3, EN2, DOC2A, NKAIN1, NALF2, HOXC9,
CHRNB4, HAP1, HOXC13, PARD6G, TFAP2A, RADIL, ALX4, ZIC2, DPYSL5, HOXC11, IRX5, DUSP9, IFT22, CELSR2, P2RX2, PPP2R2C, IGDCC3, CDH3, CASKIN1, RIPPLY3, IRX3, FOXRED2, CHAF1B, FOXI3, PLEKHG4B,
RIMS4, TINCR, MAPT, L2HGDH, CHRNA5, TRIM45, LHX1, HOXC5, EPHA10, EEF1A2, KLRG2, B4GALNT4, ALOXE3, TFAP2C, IGSF3, FOXD3, CBX2, MAPK8IP2, PHF21B, KNOP1, IRX2-DT, CLPSL2, KLC3, ADRA2C, C1QL4,
HOXC10, RAD51C, ZBTB8A, SAMD11, GREB1, PLEKHH3, GBX2, ARHGEF26, ZNF778, CACNG4, ZIC5, PAK4, WNT3A, NANOS1, BMP7, MNX1, IRX2, HOXC6, ARHGAP8, FAXC, RAB6C, IRX4, SIM2, IL17RD, GINS1,
LMX1B
